# Postsplicing complex

Organism: Homo sapiens
Source: Harmonizome dataset CORUM Protein Complexes
Set type: protein complex
Association: protein-protein complex associations from curated complexes
Measurement: association by literature curation

Genes (7):
NXF1, RBM8A, RNPS1, UPF1, UPF2, UPF3A, UPF3B

Link: http://mips.helmholtz-muenchen.de/genre/proj/corum/complexdetails.html?id=814
